# GO0031069 hair follicle morphogenesis

Organism: Mus musculus
Source: miEAA, miRWalk GO mature

microRNAs (39):
- mmu-miR-124-3p
- mmu-miR-125b-5p
- mmu-miR-126a-3p
- mmu-miR-126a-5p
- mmu-miR-133a-3p
- mmu-miR-136-5p
- mmu-miR-146a-5p
- mmu-miR-149-5p
- mmu-miR-155-5p
- mmu-miR-15a-5p
- mmu-miR-17-5p
- mmu-miR-181a-5p
- mmu-miR-18a-5p
- mmu-miR-199a-3p
- mmu-miR-1a-3p
- mmu-miR-200a-3p
- mmu-miR-203-3p
- mmu-miR-24-3p
- mmu-miR-27a-3p
- mmu-miR-27b-3p
- mmu-miR-301b-3p
- mmu-miR-30a-5p
- mmu-miR-30b-5p
- mmu-miR-30c-5p
- mmu-miR-30d-5p
- mmu-miR-30e-5p
- mmu-miR-31-5p
- mmu-miR-324-3p
- mmu-miR-324-5p
- mmu-miR-326-3p
- mmu-miR-340-5p
- mmu-miR-34a-5p
- mmu-miR-34b-5p
- mmu-miR-425-5p
- mmu-miR-466h-5p
- mmu-miR-541-5p
- mmu-miR-758-3p
- mmu-miR-9-5p
- mmu-miR-92a-3p
